Organism: Homo sapiens
Source: miEAA, NPInter precursor

microRNAs (1):
- hsa-mir-320a

microRNA set: SORBS1
